Transcription factor: MESP2 (mesoderm posterior bHLH transcription factor 2)
Species: Homo sapiens
Database: ChEA3 tissue library, urinary
Content: genes co-expressed with the factor in samples of this tissue

Co-expressed genes (300):
FNDC10, CLPSL2, FZD9, SLC35D3, CDCA5, RDM1, MESP1, TIGD3, ADISSP, HDHD5, BYSL, TUBG1, KLHDC3, UBE2S, SAC3D1, RNASEH2A, TP73, LRRC26, FBL, FKBPL, BRSK2, CERS1, NOC2L, DNAAF5, CILP2,
E2F1, LAGE3, INTS5, BCL2L12, PRMT5, GEMIN4, CDC20, DAXX, PLK1, ASF1B, TLCD1, H2AX, DHX16, MRPL12, OR2B6, RPS2, SIGMAR1, C9orf40, DMRTA2, TMEM52, SNRPA, NT5DC2, FEN1, MPP2, MRPL2,
SSRP1, MAP6D1, CDC25A, JPH3, FANCE, DLX4, SPINK2, UBE2M, PPP2R5D, SNCB, EPOP, DYNC2I2, NPAS1, WDR46, RIMS4, PPAN, NCKIPSD, PUSL1, SMIM45, SNAP47, SENP3, IPO4, FARSA, PSMD3, CDKN2A,
HK2P1, GRK6, BIRC5, SNRPB, PITX3, FBLL1, VARS1, MRPL37, HIRIP3, POLA2, RFC2, ARMC6, VAX2, TFDP1, ZNF689, MYBL2, CFAP119, YDJC, ALKBH1, ELK1, ENTREP3, IMPDH2, MCM7, POC1A, SNRPC,
RPL8, NLE1, ABT1, PELP1, POP7, ZNF768, XRCC3, APEX2, TMUB1, PRRT4, PDXP, MCM2, HROB, POMGNT2, CALY, LRWD1, KIF2C, DHX30, RP11-251G23.2, ABCF1, ICMT, RANGAP1, REEP2, SGTA, NELFB,
PPP4C, TIMM17B, MAD2L2, MRM3, MEPCE, KIFC1, RPA1, KPTN, TMEM250, PEF1, DOLPP1, NUP188, NEUROG2, ERAL1, SAAL1, RP11-452G18.2, ENTR1, C19orf81, RRM1, PDCD2L, CDX2, BTBD6, RAC3, NT5C3B, C19orf73,
MNX1, EN2, DEAF1, USP39, NAT14, RNF40, SUV39H1, CDT1, CRYGD, KIF22, GTPBP3, CDC25C, ART5, FTLP12, NKX2-5, MTFP1, RPP25, EIF4A3, ZNF48, THAP7, MEN1, EDC3, PPCDC, RPA2, KRTAP19-1,
LRRC47, GTSE1, BOLA2B, NAA10, ATP5MF-PTCD1, LSM4, DIRAS1, BAG6, PRPF19, DPF1, AURKA, SMKR1, CCDC177, MIF, NELFE, TAF5, ORC1, CD320, SYT3, NCDN, TCF19, MKRN2, RRP7A, LRR1, MRPL10,
CDC34, PREB, ISL2, COPS3, PKMYT1, GRIN1, KLF14, ELP5, TEDC2, PRRC2A, CLPP, CDC45, SAE1, XRCC6, GDF1, MBD3, FBXW9, PKN3, DHRS13, ZNF212, NKX2-8, PPIL1, WNT10B, STK32C, TTLL12,
POLD1, RPS2P46, RCC1, RPS10, RPSA, THOP1, LHX2, UBL7, NME1, HGH1, CCHCR1, TAF7L, RPL32, MLST8, ZNF282, PYCR1, SLC27A4, DBNDD1, CALM3, BARHL2, PPIH, EFTUD2, NPM3, AGBL5, MDH2,
RPRML, NICOL1, RP11-137J7.3, NAT10, NCAPD3, NCAPH, TRIM28, TAF15, ATAD3A, PHF13, HAND1, NCAPG2, SLAIN1, CDC6, CBX2, WDR54, B3GALT6, DSN1, INCENP, AURKB, MAP2K2, JMJD4, SRM, NSUN5, ZNF890P,
TOB2P1, MANEAL, HASPIN, ZBTB12, MAPK8IP2, HOXD13, RUVBL2, DCTPP1, UFSP1, MEA1, MRPL38, CPSF4, TUBB4B, NTMT1, ACLY, UNG, NRGN, CELSR3, TEDC1, RP11-536C10.19, CCT7, HMBS, DNAAF3, IRAK1, ZWINT
